# ADORA3

Organism: Homo sapiens
Source: Harmonizome dataset Pathway Commons Protein-Protein Interactions
Set type: interacting protein
Association: protein-protein associations from low-throughput or high-throughput protein-protein interaction data
Measurement: association by data aggregation

adenosine A3 receptor. This gene encodes a protein that belongs to the family of adenosine receptors, which are G-protein-coupled receptors that are involved in a variety of intracellular signaling pathways and physiological functions. The receptor encoded by this gene mediates a sustained cardioprotective function during cardiac ischemia, it is involved in the inhibition of neutrophil degranulation in neutrophil-mediated tissue injury, it has been implicated in both neuroprotective and neurodegenerative effects, and it may also mediate both cell proliferation and cell death. Alternative splicing results in multiple transcript variants. This gene shares its 5' terminal exon with some transcripts from overlapping GeneID:57413, which encodes an immunoglobulin domain-containing protein. [provided by RefSeq, Nov 2014] (NCBI Entrez Gene Database, 140)

Genes (9):
- GRK5 (G protein-coupled receptor kinase 5)
- GRK4 (G protein-coupled receptor kinase 4)
- GRK6 (G protein-coupled receptor kinase 6)
- YWHAQ (tyrosine 3-monooxygenase/tryptophan 5-monooxygenase activation protein theta)
- GRK7 (G protein-coupled receptor kinase 7)
- GRK3 (G protein-coupled receptor kinase 3)
- GRK2 (G protein-coupled receptor kinase 2)
- GRK1 (G protein-coupled receptor kinase 1)
- YWHAZ (tyrosine 3-monooxygenase/tryptophan 5-monooxygenase activation protein zeta)

Link: http://www.ncbi.nlm.nih.gov/gene/140
